Disease: varicocele
Species: Rattus norvegicus
Database: Alliance of Genome Resources disease annotations
Description: A condition characterized by the dilated tortuous veins of the SPERMATIC CORD with a marked left-sided predominance. Adverse effect on male fertility occurs when varicocele leads to an increased scrotal (and testicular) temperature and reduced testicular volume.
Identifier: DOID:12337
Synonyms: scrotal varices; Varicoceles
Parent terms: is a vascular disease; is a male reproductive system disease; is a pelvic varices
Evidence codes: IEA electronic annotation; IEP expression pattern

Associated genes (9):
- Casp9 (caspase 9): marker, IEP PMID:19145435
- Fas (Fas cell surface death receptor): marker, IEP PMID:16616089
- Hif1a (hypoxia inducible factor 1 subunit alpha): marker, IEP PMID:25095617
- Hmox1 (heme oxygenase 1): marker via orthology, IEA based on HMOX1 (Hsa)
- Hsp90aa1 (heat shock protein 90 alpha family class A member 1): marker, IEP PMID:36644941
- Hspd1 (heat shock protein family D (Hsp60) member 1): marker, IEP PMID:15804863
- Il1a (interleukin 1 alpha): marker, IEP PMID:16616101
- Il1b (interleukin 1 beta): marker, IEP PMID:16616101
- Pdcd10 (programmed cell death 10): marker, IEP PMID:19647235
